GO term: molybdopterin molybdotransferase activity
Species: Arabidopsis thaliana
Database: Gene Ontology annotations
Description: Catalysis of the reaction adenylyl-molybdopterin + molybdate = molybdenum cofactor + AMP.
Identifier: GO:0061599
Parent terms: is a transferase activity
Aspect: molecular function
Evidence codes: IBA biological aspect of ancestor; IEA electronic annotation; ISS sequence or structural similarity

Genes annotated directly (1):
- B73 (molybdopterin biosynthesis CNX1 protein / molybdenum cofactor biosynthesis enzyme CNX1 (CNX1)): enables, IEA; ISS; IBA
